Organism: Escherichia coli K-12
Source: Gene Ontology annotations
Aspect: biological process
Evidence codes: IDA direct assay

Genes annotated directly (3):
- iraD (anti-adaptor protein IraD): acts upstream of or within, IDA PMID:18383615
- iraM (anti-adaptor protein IraM): acts upstream of or within, IDA PMID:18383615
- iraP (anti-adaptor protein IraP): acts upstream of or within, IDA PMID:16600914

GO term: negative regulation of protein catabolic process
Any process that stops, prevents or reduces the frequency, rate or extent of protein catabolic process.
Identifier: GO:0042177
Synonyms: down regulation of cellular protein breakdown; down regulation of cellular protein catabolic process; down regulation of cellular protein catabolism; down regulation of cellular protein degradation; down regulation of protein catabolic process; down-regulation of cellular protein breakdown
Parent terms: is a negative regulation of catabolic process; is a regulation of protein catabolic process; is a negative regulation of protein metabolic process
Regulates: negatively regulates protein catabolic process
